Phenotype: Frontotemporal dementia
Organism: Homo sapiens
Source: Human Phenotype Ontology gene annotations
A dementia associated with degeneration of the frontotemporal lobe and clinically associated with personality and behavioral changes such as disinhibition, apathy, and lack of insight. The hallmark feature of frontotemporal dementia is the presentation with focal syndromes such as progressive language dysfunction, or aphasia, or behavioral changes characteristic of frontal lobe disorders.
Identifier: HP:0002145
Parent terms: is a Dementia
Child terms with annotated genes: Semantic dementia (6)

Genes with this phenotype in their diseases (44):
- ANG (angiogenin): Amyotrophic lateral sclerosis (ORPHA:803, occasional)
- ANXA11 (annexin A11): Amyotrophic lateral sclerosis (ORPHA:803, occasional)
- ATXN2 (ataxin 2): Amyotrophic lateral sclerosis (ORPHA:803, occasional)
- C9orf72 (C9orf72-SMCR8 complex subunit): frontotemporal dementia and/or amyotrophic lateral sclerosis 1 (OMIM:105550)
- CCNF (cyclin F): Amyotrophic lateral sclerosis (ORPHA:803, occasional); frontotemporal dementia and/or amyotrophic lateral sclerosis 5 (OMIM:619141, 2/13)
- CFAP410 (cilia and flagella associated protein 410): Amyotrophic lateral sclerosis (ORPHA:803, occasional)
- CHCHD10 (coiled-coil-helix-coiled-coil-helix domain containing 10): frontotemporal dementia and/or amyotrophic lateral sclerosis 2 (OMIM:615911, 7/7); Frontotemporal dementia with motor neuron disease (ORPHA:275872, very frequent); Amyotrophic lateral sclerosis (ORPHA:803, occasional)
- CHMP2B (charged multivesicular body protein 2B): frontotemporal dementia and/or amyotrophic lateral sclerosis 7 (OMIM:600795); Amyotrophic lateral sclerosis (ORPHA:803, occasional); Behavioral variant of frontotemporal dementia (ORPHA:275864, very frequent); 1 more
- CYLD (CYLD lysine 63 deubiquitinase): frontotemporal dementia and/or amyotrophic lateral sclerosis 8 (OMIM:619132)
- DAO (D-amino acid oxidase): Amyotrophic lateral sclerosis (ORPHA:803, occasional)
- DCTN1 (dynactin subunit 1): Amyotrophic lateral sclerosis (ORPHA:803, occasional); Perry syndrome (OMIM:168605)
- ERBB4 (erb-b2 receptor tyrosine kinase 4): Amyotrophic lateral sclerosis (ORPHA:803, occasional)
- FIG4 (FIG4 phosphoinositide 5-phosphatase): Amyotrophic lateral sclerosis (ORPHA:803, occasional)
- FUS (FUS DNA/RNA binding protein): Frontotemporal dementia with motor neuron disease (ORPHA:275872, very frequent); Amyotrophic lateral sclerosis (ORPHA:803, occasional)
- GLE1 (GLE1 RNA export mediator): Amyotrophic lateral sclerosis (ORPHA:803, occasional)
- GLT8D1 (glycosyltransferase 8 domain containing 1): Amyotrophic lateral sclerosis (ORPHA:803, occasional)
- GRN (granulin precursor): GRN-related frontotemporal lobar degeneration with Tdp43 inclusions (OMIM:607485); Behavioral variant of frontotemporal dementia (ORPHA:275864, very frequent); Progressive non-fluent aphasia (ORPHA:100070, very frequent)
- HNRNPA1 (heterogeneous nuclear ribonucleoprotein A1): Amyotrophic lateral sclerosis (ORPHA:803, occasional); Inclusion body myopathy with Paget disease of bone and frontotemporal dementia (ORPHA:52430, frequent)
- HNRNPA2B1 (heterogeneous nuclear ribonucleoprotein A2/B1): inclusion body myopathy with early-onset Paget disease with or without frontotemporal dementia 2 (OMIM:615422); Inclusion body myopathy with Paget disease of bone and frontotemporal dementia (ORPHA:52430, frequent)
- LRP12 (LDL receptor related protein 12): Amyotrophic lateral sclerosis (ORPHA:803, occasional)
- MAPT (microtubule associated protein tau): semantic dementia (OMIM:600274); Pick disease (OMIM:172700); Behavioral variant of frontotemporal dementia (ORPHA:275864, very frequent); 1 more
- MATR3 (matrin 3): Amyotrophic lateral sclerosis (ORPHA:803, occasional)
- NEFH (neurofilament heavy chain): Amyotrophic lateral sclerosis (ORPHA:803, occasional)
- NEK1 (NIMA related kinase 1): Amyotrophic lateral sclerosis (ORPHA:803, occasional)
- OPTN (optineurin): Amyotrophic lateral sclerosis (ORPHA:803, occasional)
- PFN1 (profilin 1): Amyotrophic lateral sclerosis (ORPHA:803, occasional)
- PLA2G6 (phospholipase A2 group VI): PLA2G6-related neurodegeneration, adult-onset (ORPHA:199351, frequent); autosomal recessive Parkinson disease 14 (OMIM:612953)
- PRKAR1B (protein kinase cAMP-dependent type I regulatory subunit beta): PRKAR1B-related neurodegenerative dementia with intermediate filaments (ORPHA:412066, very frequent)
- PRPH (peripherin): Amyotrophic lateral sclerosis (ORPHA:803, occasional)
- PSEN1 (presenilin 1): semantic dementia (OMIM:600274); Pick disease (OMIM:172700); Behavioral variant of frontotemporal dementia (ORPHA:275864, very frequent); 1 more
- SOD1 (superoxide dismutase 1): Amyotrophic lateral sclerosis (ORPHA:803, occasional)
- SQSTM1 (sequestosome 1): Frontotemporal dementia with motor neuron disease (ORPHA:275872, very frequent); Amyotrophic lateral sclerosis (ORPHA:803, occasional); Behavioral variant of frontotemporal dementia (ORPHA:275864, very frequent); 1 more
- TAF15 (TATA-box binding protein associated factor 15): Amyotrophic lateral sclerosis (ORPHA:803, occasional)
- TARDBP (TAR DNA binding protein): amyotrophic lateral sclerosis type 10 (OMIM:612069); Frontotemporal dementia with motor neuron disease (ORPHA:275872, very frequent); Amyotrophic lateral sclerosis (ORPHA:803, occasional)
- TBK1 (TANK binding kinase 1): Frontotemporal dementia with motor neuron disease (ORPHA:275872, very frequent); Amyotrophic lateral sclerosis (ORPHA:803, occasional); frontotemporal dementia and/or amyotrophic lateral sclerosis 4 (OMIM:616439)
- TIA1 (TIA1 cytotoxic granule associated RNA binding protein): amyotrophic lateral sclerosis 26 with or without frontotemporal dementia (OMIM:619133, 5/9)
- TMEM106B (transmembrane protein 106B): Behavioral variant of frontotemporal dementia (ORPHA:275864, very frequent); Progressive non-fluent aphasia (ORPHA:100070, very frequent)
- TREM2 (triggering receptor expressed on myeloid cells 2): Amyotrophic lateral sclerosis (ORPHA:803, occasional); Behavioral variant of frontotemporal dementia (ORPHA:275864, very frequent); Progressive non-fluent aphasia (ORPHA:100070, very frequent)
- TUBA4A (tubulin alpha 4a): amyotrophic lateral sclerosis type 22 (OMIM:616208, 2/8)
- UBQLN2 (ubiquilin 2): amyotrophic lateral sclerosis type 15 (OMIM:300857, 7/40); Amyotrophic lateral sclerosis (ORPHA:803, occasional)
- UNC13A (unc-13 homolog A): Amyotrophic lateral sclerosis (ORPHA:803, occasional)
- VAPB (VAMP associated protein B and C): Amyotrophic lateral sclerosis (ORPHA:803, occasional)
- VCP (valosin containing protein): inclusion body myopathy with Paget disease of bone and frontotemporal dementia type 1 (OMIM:167320); Frontotemporal dementia with motor neuron disease (ORPHA:275872, very frequent); Amyotrophic lateral sclerosis (ORPHA:803, occasional); 3 more
- ZFYVE26 (zinc finger FYVE-type containing 26): Kjellin syndrome (ORPHA:100996, occasional)

Further genes annotated to more specific terms (4):
- SORL1 (sortilin related receptor 1)
- APP (amyloid beta precursor protein)
- PSEN2 (presenilin 2)
- TOMM40 (translocase of outer mitochondrial membrane 40)
